Disease: arrhythmogenic biventricular cardiomyopathy
Species: Homo sapiens
Database: Alliance of Genome Resources disease annotations
Description: An intrinsic cardiomyopathy characterized by hypokinetic, non-dilated, fibrotic or fibrofatty replacement in both the left and right ventricular myocardium, with ventricular arrhythmias with left and right bundle branch block patterns.
Identifier: DOID:0070535
Synonyms: biventricular ACM
Parent terms: is a intrinsic cardiomyopathy
Evidence codes: IEA electronic annotation

Associated genes (1):
- PLN (phospholamban): implicated via orthology, IEA based on pln1 (Dre)
